# ventral body wall muscle

Organism: Caenorhabditis elegans
Source: Alliance of Genome Resources curated wild-type expression

body wall muscle cell on the ventral side of animal.

Genes expressed here (1):
- unc-130 (Forkhead box protein unc-130): (1.5-fold embryo Ce, expression assay) PMID:27341757; (bean embryo Ce, expression assay) PMID:27341757

Further genes annotated to more specific terms (16):
- cwn-1 (Protein Wnt-1)
- efn-2 (Ephrin RBD domain-containing protein)
- egl-18 (Putative transcription factor egl-18)
- egl-20 (Protein Wnt)
- elt-6 (Transcription factor elt-6)
- fkh-2 (Forkhead box protein fkh-2)
- fozi-1 (Formin-homology and zinc finger domains protein 1)
- hlh-1 (Myoblast determination protein 1 homolog)
- hlh-8 (Twist-related protein)
- lin-12 (lin-12/Notch intracellular domain)
- pal-1 (Homeobox protein pal-1)
- pes-1 (Forkhead box protein pes-1)
- pha-1 (F-box domain-containing protein;FTH domain-containing protein)
- pha-4 (Defective pharyngeal development protein 4)
- sem-2 (Transcription factor sem-2)
- ten-1 (EGF-like domain-containing protein;Teneurin-1;Tox-GHH domain-containing protein)

Identifier: WBbt:0008390
Parent terms: is a body wall muscle cell
Child terms with annotated genes: VL muscle (14); VR muscle (16)
